Organism: Homo sapiens
Source: ChEA3 tissue library, heart
Content: genes co-expressed with the factor in samples of this tissue

Co-expressed genes (300):
CEP44, THUMPD2, HELQ, FAM76B, STRN3, ZFP1, LTN1, NEMP2, MAP4K3, CEP70, ZNF570, ZNF2, ZNF285, RSBN1, RIT1, TRIM23, TRAPPC8, ZNF235, ZNF420, HLTF, FAM114A2, METTL4, PIBF1, ZNF461, COPS2,
SLC10A7, ZNF45, PAPOLG, ZNF879, CHM, PRMT9, LEMD3, MIOS, ZNF250, ODR4, ZFP14, DCAF10, CDC27, RLIG1, RAB33B, SLF1, TSLIG2, CRNKL1, TDRD3, DCLRE1C, RBBP5, RELCH, KMT5B, GLMN, TRAPPC13,
ZNF654, LNPK, ITCH, TAF2, IKZF2, ZFP82, PRPF39, ARFIP1, RNGTT, MED17, CSNK1G3, GPBP1, USP45, MIER1, STAG1, UBR1, MRPL42, INTS8, ARL14EP, TUBGCP5, SNX4, PUS10, ZNF510, ZNF230, GPRASP3,
PPWD1, NSL1, ZNF221, LRRC34, PPP4R1L, LIN9, IFT74, ZNF143, LYSMD3, ZNF184, GTF3C3, GTPBP10, MSH3, RNASEH2B, ING3, PNPLA8, CNOT6, TBC1D5, ZFAND4, RIOK2, APPBP2, DOP1A, SWT1, TBC1D31, MAPK8,
NT5C3A, PEX2, USP16, ZBTB10, YIPF6, SCFD1, PLAG1, STYX, IBTK, LZIC, MAP3K2, HEATR5B, MORC3, SCAF11, PTBP2, RSPRY1, ZKSCAN5, BBS9, HFM1, SOS1, GPATCH2, ZFAND1, ZNF224, ZNF326, SMC6,
CDKN2AIP, ELF2, PIK3CA, ZNF226, RUFY2, ZNF354C, CEP290, CEP83, PLEKHA3, RLF, ZBED11, ABI1, EXOC2, TYW1, FBXO28, TFAM, NEK1, TCEANC, ZNF542P, TENT2, PRIMPOL, ZNF14, EEIG2, DNAJC24, KLF12,
HBS1L, PDS5B, LRRC40, DESI2, PMS1, KIAA1143, CEP43, SNIP1, OXNAD1, EXOC5, DAAM1, NMD3, SMAD5, ZNF700, COG2, RABEP1, TPP2, CCNE2, ZBED8L, SUZ12, RNF141, ZNF791, SNAPC3, AASDH, U2SURP,
GABPB1, HCFC2, ZNF12, SPATA7, ZNF234, CFAP418, PALS1, ZFX, FSD1L, RNFT1, MED23, MANEA, NEMF, CDK19, ZDHHC17, ZNF709, ZNF223, PAN3, MKLN1, DPH6, ALKBH8, YOD1, SESTD1, MIER3, NSMCE2,
SLC25A32, SOS2, ZNF426, ZMYM6, EEF1AKMT2, ANGEL2, UTP15, TEFM, MINDY3, HYLS1, UFL1, TPRKB, KIN, TMEM106B, IMMP1L, TBC1D23, ZNF684, RCBTB2, SRFBP1, SEPSECS, CSRNP3, PDIK1L, SP4, COX18, VPS54,
THAP2, ZFYVE16, HECTD2, TRMT1L, KRABD4, NCBP1, ZNF418, BCLAF1, ATG4C, USO1, SHLD3, TASOR, PPM1D, COG3, UBR2, RCBTB1, ETAA1, NEDD1, USP25, PPP2R3C, ZNF615, WDR5B, AKAP7, RPS6KC1, PEX3,
GEMIN5, SPICE1, VPS50, LCA5, KTN1, RNF111, UBE2K, ZNF180, SENP2, NAA30, MBIP, OTUD6B, EMSY, MFN1, ZNF197, ALS2, ZNF284, TGDS, FBXO33, JMY, MFSD8, BKGD, FAM135A, RBAK, THUMPD1,
LRPPRC, ATG5, IFT88, CRPPA, UBA3, ATE1, CWF19L2, EEA1, LZTFL1, CAPN7, ARL13B, HNRNPLL, OXR1, CBLL1, FNIP1, ZNF451, ZNF644, ARMC8, TTC33, CHURC1, MED7, CAMSAP2, PIGF, USP48, SNX13

Transcription factor: MYNN (myoneurin)
